Gene set: HDACs deacetylate histones
Species: Homo sapiens
Database: Harmonizome dataset Reactome Pathways 2024
Link: https://reactome.org/PathwayBrowser/#/R-HSA-3214815
Set type: pathway
Association: protein-pathway associations from curated pathways
Measurement: association by literature curation

Genes (60):
- CHD4 (chromodomain helicase DNA binding protein 4)
- ARID4A (AT-rich interaction domain 4A)
- H2BC14 (H2B clustered histone 14)
- ARID4B (AT-rich interaction domain 4B)
- TBL1X (transducin beta like 1 X-linked)
- RCOR1 (REST corepressor 1)
- H2BC21 (H2B clustered histone 21)
- MTA2 (metastasis associated 1 family member 2)
- H2AC21 (H2A clustered histone 21)
- GATAD2B (GATA zinc finger domain containing 2B)
- MTA3 (metastasis associated 1 family member 3)
- H2BC9 (H2B clustered histone 9)
- HDAC1 (histone deacetylase 1)
- H2AC7 (H2A clustered histone 7)
- H2AC20 (H2A clustered histone 20)
- H2BC12 (H2B clustered histone 12)
- KDM1A (lysine demethylase 1A)
- MTA1 (metastasis associated 1)
- GPS2 (G protein pathway suppressor 2)
- H3C15 (H3 clustered histone 15)
- SUDS3 (SIN3A corepressor complex component SDS3)
- H2BC26 (H2B clustered histone 26)
- H2AC11 (H2A clustered histone 11)
- GATAD2A (GATA zinc finger domain containing 2A)
- H2BC18 (H2B clustered histone 18)
- SAP30 (Sin3A associated protein 30)
- HDAC2 (histone deacetylase 2)
- NCOR1 (nuclear receptor corepressor 1)
- HDAC8 (histone deacetylase 8)
- H2BC15 (H2B clustered histone 15)
- PHF21A (PHD finger protein 21A)
- H2AC14 (H2A clustered histone 14)
- H2BC13 (H2B clustered histone 13)
- HDAC3 (histone deacetylase 3)
- H2BC5 (H2B clustered histone 5)
- TBL1XR1 (TBL1X/Y related 1)
- H3C8 (H3 clustered histone 8)
- H2BC11 (H2B clustered histone 11)
- SAP30L (SAP30 like)
- H2BC3 (H2B clustered histone 3)
- REST (RE1 silencing transcription factor)
- H2BC4 (H2B clustered histone 4)
- H2BC17 (H2B clustered histone 17)
- RBBP4 (RB binding protein 4, chromatin remodeling factor)
- H2AC18 (H2A clustered histone 18)
- HMG20B (high mobility group 20B)
- BRMS1 (BRMS1 transcriptional repressor and anoikis regulator)
- CHD3 (chromodomain helicase DNA binding protein 3)
- RBBP7 (RB binding protein 7, chromatin remodeling factor)
- MBD3 (methyl-CpG binding domain protein 3)
- HDAC10 (histone deacetylase 10)
- H2AC1 (H2A clustered histone 1)
- H2BC1 (H2B clustered histone 1)
- SAP18 (Sin3A associated protein 18)
- H4C1 (H4 clustered histone 1)
- H2AC4 (H2A clustered histone 4)
- H2AC12 (H2A clustered histone 12)
- H2AC6 (H2A clustered histone 6)
- H2AC25 (H2A clustered histone 25)
- NCOR2 (nuclear receptor corepressor 2)
